GO term: NADP+ metabolic process
Species: Caenorhabditis elegans
Database: Gene Ontology annotations
Description: The chemical reactions and pathways involving nicotinamide adenine dinucleotide phosphate (NADP+), a coenzyme that interconverts with its reduced form, NADPH, in many redox and biosynthetic reactions.
Identifier: GO:0006739
Synonyms: NADP (oxidized) metabolic process; NADP (oxidized) metabolism; NADP (reduced) metabolic process; NADP (reduced) metabolism; NADP metabolic process; NADP metabolism
Parent terms: is a purine nucleotide metabolic process; is a nicotinamide nucleotide metabolic process
Child terms with annotated genes: NADPH regeneration (7); NADP+ biosynthetic process (1); NADP+ catabolic process (1)
Aspect: biological process
Evidence codes: IBA biological aspect of ancestor; ISS sequence or structural similarity

Genes annotated directly (3):
- idh-2 (Isocitrate dehydrogenase): involved in, IBA
- gspd-1 (Glucose-6-phosphate 1-dehydrogenase): involved in, ISS
- idh-1 (Isocitrate dehydrogenase): involved in, IBA

Further genes annotated to more specific terms (8):
- nnt-1 (NAD(P) transhydrogenase, mitochondrial)
- F08F8.7 (Ribulose-phosphate 3-epimerase)
- rpia-1 (Probable-ribose 5-phosphate isomerase)
- tald-1 (Transaldolase)
- T25B9.9 (6-phosphogluconate dehydrogenase, decarboxylating)
- Y57G11C.3 (Putative 6-phosphogluconolactonase)
- nadk-2 (NAD kinase 2, mitochondrial)
- ndx-9 (NAD(+) diphosphatase;NAD-capped RNA hydrolase ndx-9)
